Organism: Drosophila melanogaster
Source: FlyBase gene groups

Members (3):
- scu (scully)
- rswl (roswell)
- mldr (mulder)

Gene group: Mitochondrial rnase p complex (RNASEP-M)
Identifier: FBgg0001674
Parent terms: subgroup of Rnase p complexes (RNASEP)
